Disease: pontocerebellar hypoplasia type 1F
Species: Mus musculus
Database: Alliance of Genome Resources disease annotations
Description: A pontocerebellar hypoplasia type 1 characterized by hypotonia, global developmental delay, poor overall growth, and dysmorphic facial features that has material basis in homozygous or compound heterozygous mutation in the EXOSC1 gene on chromosome 10q24.1.
Identifier: DOID:0112331
Synonyms: PCH1F
Parent terms: is a autosomal recessive disease; is a pontocerebellar hypoplasia type 1
Evidence codes: IEA electronic annotation

Associated genes (1):
- Exosc1 (exosome component 1): implicated via orthology, IEA based on CSL4 (Sce), EXOSC1 (Hsa)
